Disease: Ehlers-Danlos syndrome, musculocontractural type
Species: Homo sapiens
Database: GenCC gene-disease validity submissions
Identifier: MONDO:0011142

Genes (2):
- DSE (dermatan sulfate epimerase): supportive (autosomal recessive, Orphanet) PMID:23704329
- CHST14 (carbohydrate sulfotransferase 14): supportive (autosomal recessive, Orphanet) PMID:20533528 PMID:22581468
